Organism: Sus scrofa
Source: Gene Ontology annotations
Aspect: biological process
Evidence codes: IEA electronic annotation

Genes annotated directly: involved in, IEA (5):
ANK2 NPHP3 GJA5 WNT11 WNT5A

Further genes annotated to more specific terms (7):
- GATA4 (GATA binding protein 4)
- HEY2 (hes related family bHLH transcription factor with YRPW motif 2)
- ISL1 (ISL LIM homeobox 1)
- NKX2-5 (NK2 homeobox 5)
- SOX4 (SRY-box transcription factor 4)
- TBX20 (T-box transcription factor 20)
- ZFPM1 (zinc finger protein, FOG family member 1)

GO term: atrial septum development
The progression of the atrial septum over time, from its initial formation to the mature structure.
Identifier: GO:0003283
Parent terms: is a cardiac septum development; part of cardiac atrium development
Child terms with annotated genes: septum primum development (2); septum secundum development (2); atrial septum morphogenesis (7)
